Organism: Danio rerio
Source: Alliance of Genome Resources disease annotations
Evidence codes: IEA electronic annotation

Associated genes (2):
- vcp (valosin containing protein): implicated via orthology, IEA based on CDC48 (Sce), VCP (Hsa)
- zgc:136908 (zgc:136908): implicated via orthology, IEA based on CDC48 (Sce)

Disease: Charcot-Marie-Tooth disease type 2Y
A Charcot-Marie-Tooth disease type 2 that has material basis in heterozygous mutation in the VCP gene on chromosome 9p13.
Identifier: DOID:0110168
Synonyms: autosomal dominant axonal Charcot-Marie-Tooth type 2Y; autosomal dominant Charcot-Marie-Tooth disease type 2 due to VCP mutation; CHARCOT-MARIE-TOOTH DISEASE, AXONAL, AUTOSOMAL DOMINANT, TYPE 2Y; Charcot-Marie-Tooth Disease, Axonal, Type 2Y; Charcot-Marie-Tooth neuropathy type 2Y; CMT2 due to VCP mutation
Parent terms: is a Charcot-Marie-Tooth disease type 2; is a autosomal dominant disease
